Y-form DNA binding
Bos taurus, Gene Ontology annotations

Binding to a DNA segment shaped like a Y. This shape occurs when DNA contains a region of paired double-stranded DNA on one end and a region of unpaired DNA strands on the opposite end.

Identifier: GO:0000403
Synonyms: splayed Y-form DNA binding
Parent terms: is a DNA secondary structure binding
Aspect: molecular function
Evidence codes: IBA biological aspect of ancestor; IEA electronic annotation

Genes annotated directly (5):
- BLM (BLM RecQ like helicase): enables, IEA
- MEN1 (menin 1): enables, IBA
- TIPIN (TIMELESS interacting protein): enables, IBA
- RAD18 (RAD18 E3 ubiquitin protein ligase): enables, IEA
- WRN (WRN RecQ like helicase): enables, IEA
